Compound: PORFIROMYCIN
Species: Homo sapiens
Database: Probes & Drugs

Targets (6):
- FBXO3 (F-box protein 3): biochemical pActivity 4.75
- KMT2A (lysine methyltransferase 2A): biochemical pActivity 5.15
- MAPT (microtubule associated protein tau): biochemical pActivity 5.9
- MEN1 (menin 1): biochemical pActivity 5.15
- TDP1 (tyrosyl-DNA phosphodiesterase 1): biochemical pActivity 4.2
- TGR: biochemical pActivity 4.9
